Organism: Homo sapiens
Source: DSigDB
Evidence: PubChem bioassay activity

Targets (1):
- DRD1 (dopamine receptor D1): Potency 1.8356 uM

Compound: phenylephrine
